# Mycobacterium Abscessus

Organism: Homo sapiens
Source: Enrichr library Rare Diseases GeneRIF ARCHS4 Predictions
Set type: genes associated with a disease
Resource: https://www.ncbi.nlm.nih.gov/gene/about-generif

Genes (200):
ABTB1, AC018755.18, ACSL1, ADA2, ADAM8, ADGRE2, ADGRE5, AKNA, ALOX5, AOAH, AP5B1, APBB1IP, APOBEC3A, APOBR, AQP9, ARAP1, ARHGAP25, ARHGAP27, ARHGAP30, ARHGAP45, ARHGAP9, ARRB2, ATG16L2, BCL6, C3AR1,
C5AR1, CCDC88B, CCR1, CD14, CD300LB, CD4, CD53, CD68, CDC42SE1, CEACAM3, CFP, CHST15, CLEC4E, CLEC7A, CORO1A, CPPED1, CSF2RB, CTSS, CXCR1, CXCR2, CYBB, CYTH1, CYTH4, DOCK2, DOCK8,
DOK3, DPEP2, EFHD2, EHBP1L1, ELF4, EMILIN2, EVI2B, FCGR2C, FCGR3A, FCGRT, FGL2, FGR, FMNL1, FPR1, FPR2, GBP2, GLT1D1, GMIP, GNAI2, GPSM3, GRK2, HCK, HCLS1, HK3, HLA-A,
HLA-B, HLA-C, HLA-E, HRH2, ICAM3, IFI30, IFNGR2, IGSF6, IL10RA, IL17RA, IL6R, IRF1, ITGAM, ITGAX, JAML, LAPTM5, LCP1, LCP2, LGALS9, LILRA1, LILRA2, LILRA6, LILRB1, LILRB2, LILRB3,
LITAF, LRRC25, LSP1, LYN, MAN2B1, MCL1, MGAT1, MNDA, MOB3A, MPEG1, MX2, MXD1, MYD88, MYO1F, MYO9B, NADK, NAMPT, NBEAL2, NCF1, NCF1B, NCF1C, NCF2, NCF4, NCKAP1L, NFAM1,
NINJ1, NLRC4, NOD2, NPL, OSCAR, P2RY13, PARVG, PIK3AP1, PIK3CD, PIK3R5, PILRA, PLBD1, PLCB2, PLEKHO2, PLXNC1, PPM1M, PPP1R18, PRKCD, PSTPIP1, PTAFR, PTPN6, PTPRE, RASGRP4, RASSF2, RASSF5,
RELT, RHOG, RIN3, RNF149, RPS6KA1, SECTM1, SELPLG, SH3BP1, SHKBP1, SIGLEC14, SIGLEC5, SIGLEC9, SIRPA, SIRPB1, SIRPB2, SLC11A1, SLC15A3, SLC43A2, SMAP2, SPI1, STAT6, STK40, STX11, STXBP2, TAP1,
TBXAS1, TCIRG1, TFEB, THEMIS2, TLR1, TLR2, TLR4, TLR6, TLR8, TMEM127, TNFAIP2, TNFRSF10C, TNFRSF14, TNFRSF1B, TREM1, TYMP, TYROBP, UNC93B1, VASP, VAV1, VNN2, VSIR, WAS, WIPF1, ZDHHC18
